GO term: RISC complex binding
Species: Xenopus tropicalis
Database: Gene Ontology annotations
Description: Binding to a RISC complex.
Identifier: GO:1905172
Synonyms: RNA-induced silencing complex binding
Parent terms: is a ribonucleoprotein complex binding
Aspect: molecular function
Evidence codes: IEA electronic annotation

Genes annotated directly (1):
- csde1 (cold shock domain containing E1): enables, IEA
